microRNA set: acute inflammatory response to antigenic stimulus
Species: Homo sapiens
Database: miEAA, miRPathDB GO Biological process mature

microRNAs (1):
- hsa-miR-296-3p
